Organism: Homo sapiens
Source: Harmonizome dataset Pathway Commons Protein-Protein Interactions
Set type: interacting protein
Association: protein-protein associations from low-throughput or high-throughput protein-protein interaction data
Measurement: association by data aggregation

Genes (5):
- UBC (ubiquitin C)
- APP (amyloid beta precursor protein)
- PXN (paxillin)
- HNF4A (hepatocyte nuclear factor 4 alpha)
- LIG4 (DNA ligase 4)

Gene set: DGUOK
deoxyguanosine kinase. In mammalian cells, the phosphorylation of purine deoxyribonucleosides is mediated predominantly by two deoxyribonucleoside kinases, cytosolic deoxycytidine kinase and mitochondrial deoxyguanosine kinase. The protein encoded by this gene is responsible for phosphorylation of purine deoxyribonucleosides in the mitochondrial matrix. In addition, this protein phosphorylates several purine deoxyribonucleoside analogs used in the treatment of lymphoproliferative disorders, and this phosphorylation is critical for the effectiveness of the analogs. Alternative splice variants encoding different protein isoforms have been described for this gene. [provided by RefSeq, Jul 2008] (NCBI Entrez Gene Database, 1716)
Link: http://www.ncbi.nlm.nih.gov/gene/1716
